# idiopathic juvenile osteoporosis

Organism: Homo sapiens
Source: DISEASES (Jensen lab), knowledge channel; confidence from 1 to 5

An osteoporosis with no known cause that is characterized by pain in the back and extremities, walking difficulties, multiple fractures, and radiological evidence of osteoporosis.

Genes annotated directly (1):
- LRP5 (LDL receptor related protein 5): confidence 5, MedlinePlus

Identifier: DOID:12559
Synonyms: childhood-onset primary osteoporosis; idiopathic osteoporosis; juvenile osteoporosis; juvenile primary osteoporosis
Parent terms: is a osteoporosis
